WAY-613420
Homo sapiens, Probes & Drugs

Targets (5):
- APOBEC3A (apolipoprotein B mRNA editing enzyme catalytic subunit 3A): biochemical pActivity 4.76
- APOBEC3G (apolipoprotein B mRNA editing enzyme catalytic subunit 3G): biochemical pActivity 4.18
- ERAP1 (endoplasmic reticulum aminopeptidase 1): biochemical pActivity 4.57
- L3MBTL1 (L3MBTL histone methyl-lysine binding protein 1): biochemical pActivity 4.55
- TDP1 (tyrosyl-DNA phosphodiesterase 1): biochemical pActivity 5.0
